Organism: Rattus norvegicus
Source: Gene Ontology annotations
Aspect: molecular function
Evidence codes: IBA biological aspect of ancestor; IEA electronic annotation; ISO sequence orthology

Genes annotated directly (4):
- Hhip (Hedgehog-interacting protein): enables, ISO
- Ptch1 (patched 1): enables, ISO
- Ptch2 (patched 2): enables, IBA; IEA; ISO
- Scube2 (signal peptide, CUB domain and EGF like domain containing 2): enables, ISO

GO term: hedgehog family protein binding
Binding to a member of the hedgehog protein family, signaling proteins involved in development.
Identifier: GO:0097108
Parent terms: is a protein binding
